inflammatory poikiloderma with hair abnormalities and acral keratoses
Homo sapiens, GenCC gene-disease validity submissions

Identifier: MONDO:0859355

Genes (1):
- LTV1 (LTV1 ribosome biogenesis factor): limited (autosomal recessive, Ambry Genetics); limited (unknown, Labcorp Genetics (formerly Invitae)) PMID:34999892; limited (autosomal recessive, G2P) PMID:34999892; moderate (autosomal recessive, PanelApp Australia) PMID:34999892
